GOBP_REGULATION_OF_GLIAL_CELL_MIGRATION
Homo sapiens, MSigDB 2026.2.Hs, GO biological process

regulation of glial cell migration

Exact source: GO:1903975

Members (16):
- ATP1B2 (ATPase Na+/K+ transporting subunit beta 2)
- CCL3 (C-C motif chemokine ligand 3)
- CCR2 (C-C motif chemokine receptor 2)
- CERS2 (ceramide synthase 2)
- CRKL (CRK like proto-oncogene, adaptor protein)
- CSF1 (colony stimulating factor 1)
- CX3CL1 (C-X3-C motif chemokine ligand 1)
- CX3CR1 (C-X3-C motif chemokine receptor 1)
- GPR183 (G protein-coupled receptor 183)
- IDH2 (isocitrate dehydrogenase (NADP(+)) 2)
- MIR221 (microRNA 221)
- MIR222 (microRNA 222)
- P2RX4 (purinergic receptor P2X 4)
- P2RY12 (purinergic receptor P2Y12)
- STAP1 (signal transducing adaptor family member 1)
- TREM2 (triggering receptor expressed on myeloid cells 2)
